# Cappppd

Organism: Caenorhabditis elegans
Source: Alliance of Genome Resources curated wild-type expression

Embryonic cell of pedigree Cappppd.

Genes expressed here (2):
- hlh-1 (Myoblast determination protein 1 homolog): (Nematoda Life Stage, immunohistochemistry) PMID:2175254; (Nematoda Life Stage, RNA in situ) PMID:7607073
- pha-1 (F-box domain-containing protein;FTH domain-containing protein): (Nematoda Life Stage, in situ reporter) PMID:7607088

Identifier: WBbt:0006537
Parent terms: is a body wall muscle cell from C lineage; is a embryonic cell; is a DML muscle
